microRNA set: phosphatidylinositol-5-phosphate binding (GO:0010314)
Species: Homo sapiens
Database: miEAA, GO Annotations indirect mature

microRNAs (323):
hsa-miR-5691, hsa-miR-374b-5p, hsa-miR-1307-3p, hsa-miR-6083, hsa-miR-1304-3p, hsa-miR-769-3p, hsa-miR-4284, hsa-miR-3198, hsa-miR-625-5p, hsa-miR-145-5p, hsa-miR-6790-3p, hsa-miR-4771, hsa-miR-1915-5p, hsa-miR-4762-3p, hsa-miR-6722-3p, hsa-miR-1184, hsa-miR-374a-5p, hsa-miR-4695-3p, hsa-miR-3180-3p, hsa-miR-4649-3p, hsa-miR-6499-3p, hsa-miR-6134, hsa-miR-4253, hsa-miR-5195-3p, hsa-miR-6764-5p,
hsa-miR-4738-3p, hsa-miR-338-3p, hsa-miR-7108-3p, hsa-miR-6766-5p, hsa-miR-208b-3p, hsa-miR-6716-5p, hsa-miR-4524b-5p, hsa-miR-6862-5p, hsa-miR-4787-5p, hsa-miR-5010-5p, hsa-miR-4763-3p, hsa-miR-548av-3p, hsa-miR-4422, hsa-miR-4524a-5p, hsa-miR-4651, hsa-miR-6762-5p, hsa-miR-940, hsa-miR-7843-3p, hsa-miR-6845-5p, hsa-miR-3926, hsa-miR-4723-5p, hsa-miR-6730-3p, hsa-miR-4534, hsa-miR-504-3p, hsa-miR-3194-5p,
hsa-miR-7151-3p, hsa-miR-3667-5p, hsa-miR-432-3p, hsa-miR-6879-3p, hsa-miR-331-3p, hsa-miR-4256, hsa-miR-15b-5p, hsa-miR-30c-5p, hsa-miR-5698, hsa-miR-3151-5p, hsa-miR-378a-5p, hsa-miR-7113-5p, hsa-miR-4438, hsa-miR-21-5p, hsa-miR-4645-5p, hsa-miR-6879-5p, hsa-miR-4691-5p, hsa-miR-3165, hsa-miR-548s, hsa-miR-6856-5p, hsa-miR-2114-5p, hsa-miR-6858-3p, hsa-miR-764, hsa-miR-6791-3p, hsa-miR-371b-5p,
hsa-miR-4725-3p, hsa-miR-155-5p, hsa-miR-27a-3p, hsa-miR-146b-5p, hsa-miR-6880-5p, hsa-miR-6758-5p, hsa-miR-503-5p, hsa-miR-6131, hsa-miR-648, hsa-miR-6884-5p, hsa-miR-6752-5p, hsa-miR-6838-5p, hsa-miR-149-5p, hsa-miR-6887-5p, hsa-miR-6746-5p, hsa-miR-527, hsa-miR-148a-3p, hsa-miR-2909, hsa-miR-3622b-3p, hsa-miR-130b-3p, hsa-miR-4726-3p, hsa-miR-6801-3p, hsa-miR-6735-5p, hsa-miR-6848-3p, hsa-miR-6741-3p,
hsa-miR-128-2-5p, hsa-miR-5193, hsa-miR-6842-5p, hsa-miR-1247-3p, hsa-miR-4668-3p, hsa-miR-1227-5p, hsa-miR-6840-3p, hsa-miR-6816-5p, hsa-miR-10a-5p, hsa-miR-5681a, hsa-miR-6843-3p, hsa-miR-4512, hsa-miR-1323, hsa-miR-3157-3p, hsa-miR-6821-3p, hsa-miR-6780b-5p, hsa-miR-1972, hsa-miR-4673, hsa-miR-4282, hsa-miR-345-5p, hsa-miR-1296-3p, hsa-miR-3157-5p, hsa-miR-190a-3p, hsa-miR-1976, hsa-miR-449c-5p,
hsa-miR-4271, hsa-miR-124-3p, hsa-miR-6875-3p, hsa-miR-24-3p, hsa-miR-30a-5p, hsa-miR-6829-3p, hsa-miR-1827, hsa-miR-6756-5p, hsa-miR-1224-3p, hsa-miR-500b-3p, hsa-miR-345-3p, hsa-miR-5693, hsa-miR-6773-3p, hsa-miR-125a-3p, hsa-miR-16-5p, hsa-miR-6867-5p, hsa-miR-3135b, hsa-miR-548e-5p, hsa-miR-1245a, hsa-miR-25-3p, hsa-miR-1227-3p, hsa-miR-3941, hsa-miR-4447, hsa-miR-148b-3p, hsa-miR-6805-3p,
hsa-miR-1207-5p, hsa-miR-30b-5p, hsa-miR-518a-5p, hsa-miR-4430, hsa-miR-328-5p, hsa-miR-616-5p, hsa-miR-665, hsa-miR-15a-5p, hsa-miR-499a-5p, hsa-miR-372-5p, hsa-miR-548c-3p, hsa-miR-7977, hsa-miR-19a-3p, hsa-miR-498-5p, hsa-miR-598-3p, hsa-miR-4722-3p, hsa-miR-6514-5p, hsa-miR-874-3p, hsa-miR-4478, hsa-miR-548o-3p, hsa-miR-6502-3p, hsa-miR-6513-3p, hsa-miR-1281, hsa-miR-195-5p, hsa-miR-100-5p,
hsa-miR-8082, hsa-miR-4279, hsa-miR-6729-3p, hsa-miR-8071, hsa-miR-525-5p, hsa-miR-3180-5p, hsa-miR-514b-5p, hsa-miR-3185, hsa-miR-4310, hsa-miR-4786-3p, hsa-miR-7110-5p, hsa-miR-3166, hsa-miR-595, hsa-miR-329-3p, hsa-miR-1292-3p, hsa-miR-3663-5p, hsa-miR-3664-5p, hsa-miR-3120-3p, hsa-miR-4523, hsa-miR-488-5p, hsa-miR-1915-3p, hsa-miR-371a-5p, hsa-miR-362-3p, hsa-miR-34a-5p, hsa-miR-4691-3p,
hsa-miR-5690, hsa-miR-1296-5p, hsa-miR-514a-5p, hsa-miR-6792-3p, hsa-miR-513c-5p, hsa-miR-4483, hsa-miR-208a-3p, hsa-miR-218-5p, hsa-miR-5197-5p, hsa-miR-4665-5p, hsa-miR-4502, hsa-miR-4309, hsa-miR-4641, hsa-miR-4715-3p, hsa-miR-4761-3p, hsa-miR-4294, hsa-miR-548ao-3p, hsa-miR-6778-3p, hsa-miR-6748-3p, hsa-miR-6749-3p, hsa-miR-6885-5p, hsa-miR-7160-5p, hsa-miR-4528, hsa-miR-1909-3p, hsa-miR-296-5p,
hsa-miR-6765-3p, hsa-miR-485-5p, hsa-miR-6747-3p, hsa-miR-3150a-5p, hsa-miR-6727-5p, hsa-miR-4436b-3p, hsa-miR-19b-3p, hsa-miR-1-3p, hsa-miR-3116, hsa-miR-3180, hsa-miR-6893-5p, hsa-miR-126-3p, hsa-miR-17-3p, hsa-miR-4632-5p, hsa-miR-1289, hsa-miR-1275, hsa-miR-150-5p, hsa-miR-4711-5p, hsa-miR-4638-5p, hsa-miR-640, hsa-miR-128-1-5p, hsa-miR-335-5p, hsa-miR-3934-5p, hsa-miR-2861, hsa-miR-6808-5p,
hsa-miR-591, hsa-miR-4755-3p, hsa-miR-6890-3p, hsa-miR-3194-3p, hsa-miR-4472, hsa-miR-3652, hsa-miR-1293, hsa-miR-222-3p, hsa-miR-5571-5p, hsa-miR-92a-2-5p, hsa-miR-4659b-3p, hsa-miR-451b, hsa-miR-3150b-5p, hsa-miR-4714-5p, hsa-miR-4290, hsa-miR-342-3p, hsa-miR-4489, hsa-miR-8057, hsa-miR-6727-3p, hsa-miR-6771-5p, hsa-miR-8079, hsa-miR-6732-5p, hsa-miR-7109-5p, hsa-miR-30d-5p, hsa-miR-646,
hsa-miR-122-5p, hsa-miR-1276, hsa-miR-6870-5p, hsa-miR-30e-5p, hsa-miR-4789-3p, hsa-miR-7111-5p, hsa-miR-383-3p, hsa-miR-194-3p, hsa-miR-4525, hsa-miR-5588-3p, hsa-miR-6807-5p, hsa-miR-361-3p, hsa-miR-3650, hsa-miR-8485, hsa-miR-497-5p, hsa-miR-1228-3p, hsa-miR-7843-5p, hsa-miR-7157-5p, hsa-miR-2115-3p, hsa-miR-3158-5p, hsa-miR-3196, hsa-miR-520a-5p, hsa-miR-3622a-3p, hsa-miR-4652-3p, hsa-miR-552-5p,
hsa-miR-103b, hsa-miR-6782-5p, hsa-miR-4485-5p, hsa-miR-874-5p, hsa-miR-608, hsa-miR-4668-5p, hsa-miR-324-5p, hsa-miR-424-5p, hsa-miR-6795-5p, hsa-miR-6810-3p, hsa-miR-143-5p, hsa-miR-1205, hsa-miR-1273h-3p, hsa-miR-2276-3p, hsa-miR-603, hsa-miR-6783-5p, hsa-miR-373-5p, hsa-miR-214-5p, hsa-miR-6849-3p, hsa-miR-4659a-3p, hsa-miR-3929, hsa-miR-1257, hsa-miR-3936
